Phenotype: anus development variant
Species: Caenorhabditis elegans
Database: WormBase phenotype annotations
Description: Any variation in the progression of the caudal opening of the rectum in the tail over time compared to control (Wormatlas).
Identifier: WBPhenotype:0000094
Parent terms: is a alimentary system development variant

Genes whose perturbation gives this phenotype (5):
- lev-11 (Levamisole resistant protein 11;Tropomyosin;Tropomyosin isoforms a/b/d/f;Tropomyosin isoforms c/e): (RNAi) WBPaper00004944
- lag-1 (Suppressor of hairless protein homolog): (allele) WBPaper00001423
- lag-2 (Protein lag-2): (allele) WBPaper00001423
- lin-12 (lin-12/Notch intracellular domain): (allele) WBPaper00001423
- ehn-2: (allele) WBPaper00001423
